Gene list: prostate cancer
Organism: Homo sapiens
Source: Enrichr library OMIM Disease
Set type: genes associated with a disease
Resource: http://www.omim.org/downloads

Genes (30):
- AR (androgen receptor)
- HNF1B (HNF1 homeobox B)
- EHBP1 (EH domain binding protein 1)
- ELAC2 (elaC ribonuclease Z 2)
- HPC15 (Prostate cancer, hereditary, 15)
- PTEN (phosphatase and tensin homolog)
- HPCQTL19 (Prostate cancer aggressiveness quantitative trait locus on chromosome 19)
- HPC7 (Prostate cancer, hereditary, 7)
- RNASEL (ribonuclease L)
- HIP1 (huntingtin interacting protein 1)
- CD82 (CD82 molecule)
- MSMB (microseminoprotein beta)
- MXI1 (MAX interactor 1, dimerization protein)
- HPC3 (Prostate cancer, hereditary, 3)
- CHEK2 (checkpoint kinase 2)
- HPC14 (Prostate cancer, hereditary, 14)
- ZFHX3 (zinc finger homeobox 3)
- KLF6 (KLF transcription factor 6)
- HPC10 (Prostate cancer, hereditary, 10)
- HPC6 (Prostate cancer, susceptibility to)
- HPCX2 (Prostate cancer, hereditary, X-linked 2)
- HPCX1
- MSR1 (macrophage scavenger receptor 1)
- EPHB2 (EPH receptor B2)
- HOXB13 (homeobox B13)
- HPC5 (prostate cancer, hereditary, 5)
- BRCA2 (BRCA2 DNA repair associated)
- MAD1L1 (mitotic arrest deficient 1 like 1)
- PCAP (predisposing for prostate cancer)
- HPC4 (Prostate cancer, hereditary, 4)
